Gene set: frequent falls
Species: Homo sapiens
Database: Harmonizome dataset HPO Gene-Disease Associations
Link: http://compbio.charite.de/hpoweb/showterm?id=HP:0002359
Set type: phenotype
Association: gene-phenotype associations by mapping disease genes to disease phenotypes
Measurement: association by data aggregation

Genes (12):
- ACTA1 (actin alpha 1, skeletal muscle)
- ASAH1 (N-acylsphingosine amidohydrolase 1)
- B4GALNT1 (beta-1,4-N-acetyl-galactosaminyltransferase 1)
- DYNC1H1 (dynein cytoplasmic 1 heavy chain 1)
- FHL1 (four and a half LIM domains 1)
- FIG4 (FIG4 phosphoinositide 5-phosphatase)
- FKRP (fukutin related protein)
- GLRA1 (glycine receptor alpha 1)
- KIF1C (kinesin family member 1C)
- MRE11 (MRE11 double strand break repair nuclease)
- NEB (nebulin)
- PIK3R5 (phosphoinositide-3-kinase regulatory subunit 5)
